Elevated urine acetoacetic acid level
Homo sapiens, Human Phenotype Ontology gene annotations

Elevated amount of acetoacetic acid in the urine.

Identifier: HP:0033407
Parent terms: is a Ketonuria

Genes with this phenotype in their diseases (2):
- LETM1 (leucine zipper and EF-hand containing transmembrane protein 1): neurodegeneration, childhood-onset, with multisystem involvement due to mitochondrial dysfunction (OMIM:620089, 1/11)
- CA5A (carbonic anhydrase 5A): hyperammonemic encephalopathy due to carbonic anhydrase VA deficiency (OMIM:615751, 4/4)
